# Giant cell arteritis ORPHA:397

Organism: Homo sapiens
Source: Enrichr library Orphanet Augmented 2021
Set type: genes associated with a disease
Resource: http://www.orphadata.org/

Genes (104):
ALOX5AP, AOAH, APBB1IP, APOBEC3G, APOL3, ARHGAP30, ARHGDIB, B2M, BCL2A1, BIN2, BIRC3, BTN3A1, BTN3A3, C3AR1, CARD16, CASP1, CASP4, CCL3, CCL4, CCR1, CCR5, CD48, CD52, CD53, CD74,
CD86, CIITA, CSF2RB, CTSS, CYTH4, CYTIP, DOK2, EPSTI1, EVI2A, EVI2B, FGL2, FGR, GBP1, GBP2, GBP3, GIMAP2, GIMAP5, GPR183, GPR65, HCLS1, HLA-B, HLA-DRB1, IFIH1, IL10RA, IL10RB,
IL16, IRF1, IRF2, IRF9, ITGB2, JAML, LAPTM5, LCP2, LGALS9, LILRB2, LPXN, LSP1, LY75, MPEG1, NCF1C, NCF2, NCF4, NLRC5, OAS2, P4HA2, PARP9, PARVG, PHF11, PLAAT4, PLEK,
PSMB8, PSMB9, PTPN22, PTPRC, RIPK3, RNASE6, RTP4, SAMD9L, SASH3, SELPLG, SLAMF1, SLAMF7, SP100, SP110, SP140, SQOR, SRGN, TAGAP, TAP1, TAPBPL, TLR1, TNFRSF14, TNFRSF1B, TNFSF10, TRIM38,
TYMP, TYROBP, UBA7, VNN2
